ACSL6-AS1
Homo sapiens, Enrichr library lncHUB lncRNA Co-Expression

Set type: genes whose expression correlates most with the named gene across public RNA-seq samples
Resource: https://amp.pharm.mssm.edu/lnchub/

Genes (100):
ACSL6, ADCY2, ALDOC, AMER2, APBA2, APC2, ATP1B2, BAALC, BBS2, CACNG7, CASTOR3P, CDH20, CERS1, CMTM5, CTNND2, DCLK2, DENND5A, DNAJC18, DNER, DTNA, ENHO, FAM107A, FAM181B, FEZ1, FMN2,
GDF1, GFAP, GPM6A, GPM6B, GPR37L1, GPRC5B, GRIK4, HEPACAM, HEPN1, IL17D, IQCK, JAKMIP2, JAM2, KCNJ10, KLHL32, LIX1, LSAMP, MIR9-1HG, MLC1, MTSS2, NCAM1, NDRG2, NIM1K, NKAIN4, NLGN3,
PCDHGA1, PCDHGA10, PCDHGA11, PCDHGA12, PCDHGA2, PCDHGA3, PCDHGA4, PCDHGA5, PCDHGA6, PCDHGA7, PCDHGA8, PCDHGA9, PCDHGB1, PCDHGB2, PCDHGB3, PCDHGB4, PCDHGB5, PCDHGB6, PCDHGB7, PCDHGC3, PCDHGC4, PCDHGC5, PCYT1B, PEA15, PHLPP1,
PHYHIPL, PLEKHB1, PPP2R2B, PURG, QKI, RAB41, RFTN2, RFX4, RND2, SCD5, SCHIP1, SHISA4, SLC1A3, SLC25A53, SMIM45, SNN, SPARCL1, SYT11, THRA, TMPRSS5, TRIM9, TSC22D4, TTYH1, VXN, WASF3
